Organism: Homo sapiens
Source: miEAA, NPInter precursor

microRNAs (4):
- hsa-mir-411
- hsa-mir-451a
- hsa-mir-150
- hsa-mir-421

microRNA set: FOXK2
